# male reproductive system

Organism: Homo sapiens
Source: Harmonizome dataset TISSUES Curated Tissue Protein Expression Evidence Scores
Set type: tissue
Association: protein-tissue associations by integrating evidence from manual literature curation
Measurement: association by literature curation

The internal and external reproductive organs in the male. (BRENDA Tissue and Enzyme Source Ontology, BTO_0000082)

Genes (2166):
ECHDC1, CPE, GASK1B, EGFLAM, FGD4, IL15, LUM, CCDC59, GLG1, QTGAL, COG4, ARL14EP, DTL, CD2BP2, GBP3, COA6, AQP8, GOLM1, CTRB2, CATSPER1, CPXM2, FATE1, KRTAP6-2, GIN1, GIGYF2,
GADL1, DRC8, ABHD17A, KLHL20, MAP10, KPNA3, CENPU, CCDC126, IRAG2, CNNM1, LIN9, CCNP, HENMT1, KANSL1L, CCDC136, KCNE1, AMACR, KCTD18, ARHGAP19, FANCI, BUB1, BRF1, IQGAP2, C18orf32, COG2,
MAEL, CEP170, ABCF1, GSTM1, ANKRD49, ADAM20, BCL9L, DEK, CNST, DSP, L3MBTL4, GNAL, EIF2AK3, FBF1, CERS3, ERLIN2, CEND1, ERI1, CAST, DENND6A, EEF1G, GLT8D2, CHIC1, ARSD, FNDC8,
DMTF1, FRK, GRHL3, CUL2, LRRC52, GPX5, FERMT1, ALDH5A1, HMGCL, DNMT3A, KCMF1, CARHSP1, BRD8, ARHGAP42, TEKTL1, KPNA2, AREL1, CTAGE1, FAM174B, ANAPC11, NOP53, KPNA1, FHOD3, DMRT1, ASPSCR1,
ALKBH2, DEFB107B, CNN1, GPRIN1, DIS3, CNDP2, AFF3, EDEM3, IGFBP7, CC2D1B, FIGNL1, FSAF1, HLF, DEPDC1, HEY2, LANCL1, BTBD2, BCLAF1, KCTD12, EMC10, HLTF, CCDC9B, ARFIP2, ANKRD20A1, EEF1E1,
INSL3, ATP1A4, CUL3, EIF5A, DNTT, KLHL13, ART5, CUL9, AK9, GARIN3, ALMS1, DCST1, IZUMO1, MAP1S, BDP1, FSCN3, DAZ2, HYLS1, CFAP263, CEP95, EGR3, DPPA4, EDDM3B, LIN28B, ABHD17AP1,
GTF2B, GSTM3, AANAT, BPIFB2, EIF4ENIF1, MAP2K4, IL7R, KLK3, DDX53, CD52, GLUD2, CLNS1A, CHD1L, ACTL6A, GNS, DPT, CKS1B, HIPK4, DKC1, CARD17P, FAM9B, IZUMO4, GPX4, HSPB9, CDK2AP1,
ALDH1A2, GOLGA1, ADGB, CCL13, ILKAP, AURKC, CAMP, FCGR2A, MINDY1, IL4R, LRRC37A3, DYNLT1, EXTL3, GGA3, EDEM1, KRI1, ARHGAP30, ARL4C, FLT3, AIG1, ARL8B, DCAF6, CDNF, C2CD2, KATNBL1,
GCNT7, INHA, GDAP1, LSM14A, CIZ1, AK7, FBLIM1, IGFBPL1, FRMPD1, ARPP21, COX6B2, GTPBP4, HSPA9, MAN2C1, EXOC4, CPLANE1, KLK4, ASAP3, HAUS1, ASCC3, FAM187B, LRGUK, CGGBP1, LNX1, GALE,
EYA4, GNRHR2, DNMT1, CALR3, CARF, LAMP1, ADAM28, BRAP, ERFE, ARHGAP12, DAZL, CLDN2, ADGRG1, HS6ST2, LOXL4, KAT7, LYPD4, DAZAP1, CDK16, LIMS1, FNDC3B, C19orf12, LUZP1, FRMD8, KLF7,
ANKLE2, CAP2, CEP70, INCENP, C3orf18, FBXO9, FOXM1, GLMP, EFHD2, CPD, DEFB119, KNSTRN, GLIPR1L2, DMRTC1, BANF2, KIN, G3BP1, ERVW-1, CCDC90B, JARID2, GREB1L, CFAP45, DTX3, AUH, LY86,
KRT8, BOD1, ANO4, ADGRF2P, CDC42BPA, DNAH5, ITPRIPL1, ITPRIP, CRY1, DENND6B, FMO5, FKBP5, DMRT2, DUSP10, CDYL, APOA1, EXO1, ARRDC4, EML5, CCDC92, BMP2K, FEZF1, LEMD3, ASIC3, AATF,
CSTF3, CYP39A1, AFF2, GCC2, INPP4B, FAM13B, ADARB1, CST6, CAMK2B, BRD9, GOT1L1, ATP6V1E2, KREMEN2, CAPSL, DDX31, CCAR2, PRXL2B, KCNT1, FEM1C, H3-3A, CCDC14, CDY1, CYP27C1, GPBP1, DRG1,
CDY1B, HIBADH, HHAT, ATIC, ADH1B, C5orf46, FAN1, FSHR, INSL6, KCNK6, COTL1, MANSC1, CSTF1, DMRTA2, GIMAP7, ACTA1, LPGAT1, APPL2, CDY2A, INTS3, ASF1B, COL23A1, ABHD15, DCAF4, ATXN7L3,
GPS2, FER1L5, CDK17, DHCR24, BPIFA3, ATE1, CRISPLD1, KIFC1, ARID4B, EIF4G3, GTSF1, DNAL4, FASTKD2, COLGALT1, CEP152, CUL5, PLAAT2, C1QTNF7, CLDN12, EXOC7, H2AC1, ATP2C2, CAMSAP3, INTS6, HSD17B3,
ESCO2, CCL11, C1orf198, GNAI2, CFAP65, C1orf159, DHX29, ARHGEF12, HTR7, LRRC3B, ATP11C, ATG16L1, GLRX5, KRT72, CASP4, KIF18A, IRF2BP1, EGR2, EFCAB10, IZUMO2, ARHGEF40, FAM24B, DMC1, EIF2AK4, KLK11,
CEP19, FER, DERL3, AGBL2, BPNT2, CDH3, IPO5, BTRC, GAA, CHID1, CAB39, BRAT1, IFT57, C1QTNF9, ANKMY1, KIF2B, DMRTC2, ACSBG2, CRY2, LRRC37B, ARL15, ACBD5, CEP44, GPI, C9orf57,
GDF6, APAF1, DNAH17, HASPIN, KRT10, GNG5, LEPROT, GIMAP2, AMPD2, BCAR3, DEUP1, CDCA2, AGPAT3, HSP90AB1, AKR1C1, BMP8B, DPYSL2, IMP3, CSTL1, CSTA, MAGEA1, FAM186B, CAMKV, H3C6, CFAP52,
DPP4, DDX27, BLVRA, KDM4B, JPT2, ETF1, ANKRD28, ATP5IF1, DGLUCY, ELMOD2, ERRFI1, CYB561, LARP7, BAGE2, KRT80, INPP4A, GLB1, PRORP, ABHD11, CCDC88A, LOXHD1, CTSZ, TEPSIN, ARSB, LYRM2,
CATSPERG, KLHL12, CEP85, IGSF1, FBXO11, BOD1L1, GPR135, GPS1, LAS1L, AMOTL2, AHCY, B3GNT1, BSPRY, GRB10, DYNC2H1, GGA1, GPHRA, DDX25, GBP4, ATP5PO, ANKRD37, CCZ1, DLEC1, C3orf38, PLAAT5,
IL4I1, CDKN2AIP, CHTF8, ERCC2, CGREF1, LRRC19, CIRSR, GAPT, CEP120, BCL2, KASH5, ACKR3, ANKRD12, FITM2, CYB5R3, HSD3B7, DDX20, BRCC3, COPS7B, CDC7, SHTN1, FAM107B, AP5S1, DRC1, CDC14B,
IMPACT, ODAPH, DNAJC5G, CDHR1, ENPP6, ADSS1, CYTIP, EPB41L5, DCBLD2, EIF3L, CCDC86, CDH24, FANCD2, ISL1, ARHGAP5, FAM162A, KCTD9, MARF1, ALDH3B1, HPS4, ATXN7, DEFB126, GLIS3, BBX, KDM1A,
LPIN1, CD300LG, ACTR1B, APOL3, C19orf18, HSP90AA1, GSTM2, GRK2, KAZN, FRYL, DSE, HPD, HSD11B1, ING1, M1AP, EPHA10, INO80, B4GALNT2, GABARAPL2, KLHL25, CACHD1, KRAS, IDE, COG5, GOLGA8EP,
CEP192, EIF2AK2, FGD5, IFFO1, DCAF17, DDX28, BIRC2, GTPBP2, ATP6AP1, ADAD2, FREM1, GTF2A1L, DKKL1, IGLL1, LIAS, HAUS6, FBXL22, HOXB4, CABS1, ACTL7A, CERS2, GK3, CCZ1B, CRYGB, INHBA,
ABHD16A, ADGRE5, CNOT3, EBF1, DIO2, HSFY2, CNKSR2, GBP2, CEP41, FANCB, FARSA, ATG9B, KCNN4, ACR, KLHL7, FAM220A, GLT1D1, DDX11, DPY19L1, MAK, LTN1, GALNT14, CALCOCO1, FIMP1, CRYZ,
FOXA1, ACRV1, IVNS1ABP, CMTM2, H3C3, H6PD, IFNGR1, DAZAP2, DEFB128, CAND1, JRKL, EIF2S3, GOLGA2P5, HSDL2, AKT1S1, ACSS3, HACE1, ITM2C, AHNAK2, CENPQ, DEPDC5, AGAP1, ASB14, CXXC1, CRISP2,
AQP11, COPB2, KLF17, AGBL3, AP4E1, CYB5R2, CCDC40, ELMO1, CLU, LHX8, KANSL3, CRCP, ARHGAP45, C18orf54, LAMP3, CCDC70, CTTNBP2NL, ADCK5, FAM20A, FNDC1, GPATCH11, ETV5, FRRS1, DDX24, CEACAM21,
HSPA13, BOLL, CTDSPL2, IFT122, BCL2L13, DUSP6, DNAAF11, GPR161, CCP110, DEDD2, GNAQ, FSD1, DNAJA1, BTG4, HOMEZ, DMRT3, DEDD, DPY19L2P2, GALC, ATG9A, FHL5, HEATR5B, HSFY1, KIF24, FOCAD,
CPOX, ABCA8, CT83, HDAC5, LAMB4, CCNA1, IMP4, CCDC66, GAB1, GMEB2, DGKH, BLTP1, FGF9, LIN7B, KIF1C, H3-5, AP2B1, GAD1, ETNK2, DNAH12, CTPS2, BTBD9, EMILIN3, DR1, BRAF,
ARID2, DEFB107A, GNRHR, EZH2, GLIPR2, DHRS1, ATP8B2, HSD17B2, GASK1A, LDHAL6B, DNAJC25, ATF7IP, BLZF1, ATG4A, CNTNAP3B, CTPS1, FIP1L1, ANKRD20A3P, FAF1, CTNNBL1, HGD, ACTL9, DDX19B, BBS4, CHMP7,
FXYD1, CCDC39, CYTH2, MAK16, ODAD2, LIG3, EP400, CHRM3, DNAH2, FBXO25, COX17, KIF18B, FBXO21, CREM, LPCAT4, FMR1NB, IL16, CCDC87, DNMT3B, DIPK1C, CYP4F22, AKNAD1, ARHGAP33, GPR87, POFUT4,
CELF2-AS1, ATG4C, HCCS, CXCL10, ERMARD, ASCC2, CDK14, DALRD3, DEFB127, KANSL1, ARMCX4, APLF, CPEB3, MADD, ATP6AP2, HAUS2, DCAF15, ITGAV, MAD2L1P1, COL17A1, LRRC41, DIS3L2, KIAA1549, EPM2A, LDLRAD3,
FEZ2, ALG2, ADGRG2, GPC5, ZNG1C, ANKRD13C, DCXR, CACNA1H, DHX30, DBF4, DSG1, DEFB125, CPXM1, DYM, KRTDAP, KIF2A, MAGEE1, KDM4C, ADAM18, BBOF1, GORASP2, FOXP1, AKAP14, KIF3B, ADCYAP1R1,
JTB, IDH2, HSF2BP, ALG1, MAGEA11, BAZ1A, CIMIP2A, DRC4, CD84, HSPB7, AIF1, ARHGEF6, LRRC8B, CEP164, DDI2, DNAJB1, DMRTA1, GARNL3, CPS1, DPP8, ANO6, CNOT8, CHMP4A, CPSF2, FTL,
ATOSB, ISG15, BAHD1, GRAMD1C, HK2, AKAP13, HBP1, ACYP1, CHDH, AEBP2, GJA9, DONSON, LRAT, EXOC3L2, DNAJA4, PCOTH, LGI4, AGXT2, GPX2, BRD2, POPDC1, ASB9, KLK6, TERB1, DAZ1,
DEFB118, GALNTL5, IGSF10, CYB5R1, FAM8A1, HDHD2, HSF5, C1orf56, COASY, ERP29, DDX4, DYNLRB2, ITGA4, EFHC2, FBXO33, ADORA3, EFHB, LONP2, COMMD4, LTF, SPATA31H1, KRR1, CABYR, CIB4, C20orf141,
ARMC10, GDF7, H3C11, CLDN5, GSTM4, SOFU1, DNAAF3, KCNMB2, LSR, CYP4F8, LCP1, GNPTG, CYTH1, EPHX1, FAM241B, ATP1B1, HNMT, C9orf78, DCP1B, AK8, INTS13, DCLRE1B, CLTCL1, HDAC11, KCNIP1,
DZIP3, E2F7, CILP, FLG, CDC42EP4, KLK2, CXCL16, CCNL1, EDDM3A, GMPS, CYS1, FARSB, FIZ1, WASHC4, CDK5RAP2, CLASP1, LIPJ, IPO11, CRYBG3, LINC00477, ADPGK, LRP5L, TLE5, CIPC, ACE,
DZIP1, GPN1, DISP1, ACOT13, ETV1, CLEC10A, B4GALNT3, KIAA0586, KPNA5, EGFL6, ARHGEF39, CENPI, CEP104, ASPG, KCTD19, GGPS1, LGTN, ARID5A, ACVR2A, MAMDC4, ABHD2, CXCR3, H3-4, CTRB1, DEFB129,
IWS1, BRDT, CDC25C, ADRA1D, IKZF2, GPAA1, HDGF, ASAH1, HIPK1, HSPA4L, CABIN1, AP3M2, CTTN, DAP3, CEP170P1, AP3M1, IQCE, GLIPR1L1, APOLD1, FOXD4L1, CARS1, GAPDH, GSC, GPR137, COBL,
CLDND2, DNAJC5B, ENPP3, GBE1, KLHL10, CCNYL1, FRMD1, ASXL3, CYLC2, ADD1, ACSS1, HM13, DKK2, HSFX2, DMRTC1B, FBXO7, ADAM32, ABCA5, EFCAB12, LYZL1, DEFB105B, CNOT4, ANP32B, AMPD3, LETM1,
GEMIN5, CCDC91, CEP128, DMRTB1, CIART, HORMAD1, MAGED1, CCDC180, FARP2, MIMS2, DUSP19, FADS1, HACL1, CCT5, BRSK1, BBC3, ACTL7B, CLCN2, CAPS2, SLC60A2, KCTD3, DDHD2, GLI4, ARL6, EIF5B,
MAP1LC3B, ACTRT1, AHI1, CCDC6, EPS8L2, H3C10, ETAA1, C2CD3, ARG2, DCAF16, EFCAB5, LYZL6, H3C4, FTHL17, SPOUT1, DNAH11, HINFP, CFAP68, LRRC37A, DNAH3, GTF3C4, DDIAS, FAM81B, CRYGD, CCDC62,
H3C1, CACYBP, FAIM, LZTS2, DSC3, BLOC1S3, INTS10, ARSK, AHCTF1, CNTN4, DUSP7, FAM209B, NIBAN1, ATPAF1, ARMC12, DUSP28, SPEM2, ANXA11, DIPK2A, DNAJB13, ATP9B, CDC123, PLPPR5, KLRK1, FAT2,
CHURC1, KCTD7, GPAT2, COA7, ADAM21, ALKBH3, CELA2A, DHX57, ELP4, CHEK1, CPXCR1, ADRB2, LRRCC1, JAKMIP1, INTS1, C9orf72, LEF1, CD86, DPY19L3, EGLN2, DCAF12, ANO1, C10orf90, LPCAT1, CNNM2,
H2BW1, ATP5F1A, HYPK, DDI1, DPEP3, CDK10, ATXN2L, DAGLB, KAT2A, CENPP, ABCC12, GAREM1, CCRL2, GPD2, DPPA3, GPHN, CLEC4M, CDK12, CLUH, ARHGAP8, CNEP1R1, LZTFL1, CD46, AKAP4, FBXL7,
ARL1, F3, CTSF, ATP10A, KCNMA1, GOLGA6A, ADAD1, HELLS, ARFGAP1, LEMD1, ISYNA1, RIGI, TIMCC, FLRT3, VIRMA, CTCFL, AURKAIP1, CPEB1, GORAB, AKT3, ADAM33, ERCC6L, CFH, INTS8, LGALS8,
CPNE4, HTR2A, CHD5, HIBCH, DCTN4, ENGASE, EMC1, KDM2B, DNAH8, LARS2, ENOX1, ADAM30, AIDA, CACUL1, CAPZA3, ALKBH7, HSPH1, GRK5, ERN1, GLYR1, DNAJB8, GNA12, IPO13, FUT4, ADGRA2,
IRX4, CDK8, CD44, KANK1, IRGC, CCSER2, DHX33, FAM111B, DDHD1, ATG7, ANKRD34A, CUL7, DMPK, IL17RE, IL11, CALHM6, IFIT3, CAMSAP1, MAD1L1, AP2A2, DUSP1, CDKL3, GRPEL1, CEP112, KRT23,
LEFTY1, ARFGAP2, DYRK3, ABT1, GAL3ST4, ARHGAP27, ANKRD13B, INTS7, CAPG, GNPDA1, GOT1, ARHGAP20, ERBIN, SPATA31F1, BCKDHB, ABHD12, ICE2, CASC3, IGFN1, ECT2, GGN, GEMIN4, DOCK10, BSPH1, IL12RB1,
CHKA, HIC2, CLCN3, AGBL1, LRRC3, GIPC2, HDAC1, ARHGEF10L, ENPP2, ILDR1, CDH12, ELMO2, HCFC2, CFD, CNOT2, DNAH7, CATSPER2, DYNC1I2, CMTM5, ARHGAP22, HAT1, GSTO2, FLYWCH1, DIAPH3, HYCC2,
HIKESHI, CRAMP1, ACSL4, GRK4, H3C12, IGF2R, IFT74, CLEC1B, CTSL, ARHGEF3, GML, ASRGL1, DGAT2, CSE1L, CDC14C, ELP2, IHH, SACK1H, JAG1, C16orf46, BAZ2B, FLACC1, AIF1L, ACAD10, FAM133B,
DIDO1, POGLUT3, EML6, ELOVL5, APPBP2, DYNC1LI2, GCNA, KLHL15, ARID5B, ARHGEF10, HID1, GINM1, EBPL, KIAA2013, LRRFIP2, HEXIM2, ASMTL, CPA5, DRC7, ERI2, ATMIN, HDAC2, EXOC1, COPG1, CUL4B,
CKAP2, CEP85L, DECR2, DMAC2, ARID3B, GNA13, FAM184A, DSN1, LMAN2L, CHPF, CARMIL1, DCTD, EXD2, FAM53A, LCA5, ADK, GARIN2, DENND5B, BMX, CLEC12A, GAPVD1, EQTN, BRMS1, KIF3A, MALT1,
ACP4, HMGB1, ARPC4, TLCD3B, GRB7, ADCY5, LBX1, FDXR, HERC2, CABLES1, DSG4, ACTR8, LSMEM1, KLHDC3, HSPA14, KLC4, EDC4, DBN1, BAGE3, DNAI2, AMHR2, LHX9, LEFTY2, ANKRD7, ENAH,
EIF4EBP1, DNAH1, ACOT9, AMOTL1, DYRK4, INTS2, ASXL2, JPT1, BARHL1, KIAA1586, LRCH3, MAMLD1, CNNM3, HPSE2, BCAR1, HESX1, CMTR1, ALS2CL, DHDDS, IL37, ACTL8, DNAJB6, CLIC1, ART3, DEFB105A,
ADAM2, ASZ1, BLTP2, FNDC7, KNL1, CDC42EP3, FKBP15, CTNNA1, ASXL1, ARFGEF1, BAP1, VPS50, GPRC5D, ECM1, CYLC1, CCIN, GOSR1, GAS1, CPSF7, EIF3A, CDADC1, LPAR6, CFAP91, ANKRD27, SPMIP6,
FMNL3, ARHGEF7, CAPN11, GCLC, ATL2, DSTN, HORMAD2, DGKE, FRAT1, ANLN, CNTROB, BAZ2A, EPS8, CSRP3, FASTK, FCER1A, COX20, GABPB1, TENT5A, DRAM2, CCNB2, GFI1, CFAP58, H1-9P, FGF8,
AKAP1, ASB5, AMBRA1, COX18, CFL1, CIAPIN1, CRYZL1, KRTCAP2, DLX4, LRRC55, JHY, CEBPZ, SIRAL2, ALG5, HERPUD2, DYRK1B, DOCK11, ARGLU1, CIP2A, A2M, CEP76, DOCK8, GRINA, ELAVL2, H2AC11,
EFCAB13, CHST4, ACP3, MAN2A2, GOLGA8F, HOXB13, CCNG1, CDK5, BCLAF3, GALNT7, ADRA1A, ADAT1, KIF2C, DEFB106B, CCDC110, RETREG2, HINT1, CLEC2D, DAZ4, DHX15, LDHC, DZIP1L, CDH2, GRB14, FANCL,
APMAP, GRID1, FAHD2B, CWF19L2, LRRC26, IPPK, KCNJ13, FECH, GKAP1, DNLZ, H2BC1, EPHX2, ARIH2OS, CCDC181, DMD, CASKIN2, ARHGAP11A, AP5M1, JUN, ALG13, ESR2, COXFA4L3, HHIP, DAZ3, KDM3A,
ENKUR, FBXO4, ALDH1B1, ELAC2, CYP11A1, ADGRF4, ARHGEF26, ANKMY2, GART, FNDC3A, GOLPH3, C2orf66, CTU1, CDIPT, CLDND1, KIF22, INPP5F, ESYT3, HYCC1, DEFB106A, CHAMP1, KIF20B, MACROD2, EPC2, ADAM5,
BCL2L11, LYPD6, DNAJC15, ALDH3A2, CSMD2, GLE1, MAN1A1, EFR3A, EIF2B4, COX6A1, MAGED2, DNAJC10, DCST2, MAGEH1, BMPR1B, ACT, KIF6, LMF1, CEP63, AZGP1, ADCY10, DPEP2, EXOC3, DDX60L, H1-7,
HERPUD1, FOXJ1, KPNA4, EIF4B, AACS, ABCC8, WASHC2C, DEFB121, ALDH9A1, ANTXR1, GRHPR, KIF26A, CHPT1, HSFX1, GCNT2, GSTCD, KIZ, CMTM6, KRT33A, APLP2, CTAGE4, ARRB2, DHRSX, CPZ, LARP1B,
KPNB1, LRIT1, SPACA9, KHDRBS3, C1orf87, HECTD3, AKAP3, FBXL19, FNBP4, KIF27, GPHRB, LDLRAD4, LETM2, CRISPLD2, DDX52, ATP11B, CCDC25, LMLN, EGF, CLPB, LIG4, LLGL2, HARS1, E2F8, ADAM7,
RIPOR1, LYZL4, KIF9, CLDN14, CBLL1, CEACAM19, CHCHD4, DHODH, C1QTNF9B, BAZ1B, ALKBH6, ARMH4, FAM170A, DHX32, COPB1, HYDIN, ZNG1E, HMX2, ARNT, CEP72, SPACDR, DRC9, GSPT2, RUSF1, FGF22,
IQCN, GNA15, EEF1B2, CAND2, ANKEF1, MAGEB18, CNOT1, CFAP70, CLGN, ATPSCKMT, DHCR7, AP1M2, CDC25B, DNAJC27, LMBR1L, IL17RD, GZF1, ATG10, CST9L, IQUB, FZD1, DNAJC11, C1QTNF6, DNAJB14, DSC1,
HDHD5, IKBIP, MAD2L1, GABBR1, HEATR9, EGR1, DLGAP2, C16orf78, FLG2, AGBL5, KDM2A, LINC02903, JKAMP, CDK19, ATAD2, WHRN, LRRK2, DAW1, GNG11, LYSMD3, DZANK1, CELF1, ARHGAP36, TASOR, BCAP29,
DNAH10, FSCB, ARHGAP17, FBXO15, BRD4, LRPPRC, GSN, MAMSTR, LYPLA2, GABRB3, KMT2B, CDIP1, CBFA2T2, KDM5A, LRRN1, ACE2, HAS3, FOLH1, ANAPC4, ABCA12, IGSF11, HRG, AR, FSCN1, CNOT7,
ABRAXAS1, ESRRB, GOLGA8G, GTF2H3, CMPK2, CATSPERE, ACTR1A, CD302, KIDINS220, COL9A2, ARFGAP3, CNOT10, IVD, GOLGA6B, GPATCH8, LSG1, DYNC2LI1, CELA3A, H3-3B, AGFG1, CA14, HNRNPU, MAMDC2, PUDP, CHST14,
JAZF1, GPBP1L1, RMP64, CWC15, BRS3, DUSP15, BDKRB2, FRMPD2, LRSAM1, DRC11, LRFN4, EMD, AKR1E2, CSNK1G3, TMEM266, BBS5, AHCYL1, KALRN, EPC1, CES2, CSTF2T, CLPX, MTNAP1, EDNRB, HSD17B6,
GRIPAP1, MAP1B, EIF2B3, ETV2, EPHX4, WASHC3, LRTOMT, DUOXA1, COQ9, GET4, LORICRIN, BAG3, ADH7, ARHGAP11B, DEFB124, LUZP4, ASB17, ATP6V0A1, ELL2, CDK5RAP1, CALCOCO2, CHFR, CALML4, NIBAN2, AGR2,
APOBEC3G, RLIG1, ARV1, ABCC11, CTNNA2, EDNRA, DLX3, DEFB108B, FKBP10, GOLGA5, LIN7A, LPAR3, HIPK2, HNRNPAB, CACFD1, CACNA1G, KLC2, KEL, ANO10, GAPDHS, LPCAT3, KIAA0319L, AKR1C3, SLF2, FBXO24,
HMOX1, ATRIP, GPCPD1, CNTN3, ADNP2, LMBRD2, LSM14B, DHX40, DPH3, MUCL3, GPAT3, FKBP6, DDX10, BTBD1, FGFR1, ACSL6, CSPP1, CEP97, DLGAP1, GPR157, ABCC10, DPY19L2, LATS2, ADO, HVCN1,
COL6A5, ECD, FAM209A, KNTC1, B4GALT1, CHMP4B, LRTM2, FBH1, BMPR1A, IFT172, FANCE, KSR2, HACD2, LCMT1, AKAP12, DNAAF1, DNTTIP2, DCAF13, IFT80, DDX43, GK2, COPE, ERCC6L2, FYTTD1, DDAH1,
BAG6, ERG, ADAM29, C11orf52, CETN1, ADCYAP1, BMP1, IFT88, EIF5, INCA1, CLMN, BRME1, FANCM, MAN1B1, CLASP2, EPHA6, PRMT2IP, BAG2, KAT5, HS2ST1, GLCCI1, H3C2, LAMP5, DENND1B, CLPSL1,
G2E3, ATL3, GPRC5B, EFCAB3, FANK1, CEP135, CCNL2, L3HYPDH, LRWD1, EEF1D, CCT2, LMNTD1, ATF7IP2, KLK7, EMG1, LYZL2, KRTAP21-3, ATG4B, ACTG2, C2orf69, ASNS, ASB7, BABAM2, HNRNPA3, GLUL,
FAM131A, HHLA1, MANEAL, GTF2IRD2, CREB1, NAXD, IL20, HOOK1, VPS35L, EFNB3, AKAP8, PHETA1, LRP10, CTNND1, GLRX2, FAM76B, ADAMTS13, ADPRM, EARS2, FRMD4B, HSPA1L, ETV6, FBXO38, ADAMTSL5, LYPLA1,
CYB5R4, ANKIB1, LIPE, DDX11L8, HSPBAP1, CADPS2, ARHGAP44, ABHD1, DAOA, GMCL1, KDELR2, LIN28A, COA8, CST8, KIFAP3, ADRA2A, FHL1, CATSPERD, CBLB, CSNK1A1L, GUCA1A, GDPD5, ANAPC7, FGFBP3, ATAD3A,
DENND2C, GSK3A, HMCN2, CEP43, MTRFR, CREBRF, HPGD, DNAAF19, CNOT6L, ENSA, ASB3, ODAD1, DYNLRB1, BUB3, CTAGE8, ADAMTSL1, IFT43, AKR1C8, ITGB3BP, ARMCX3, KDM4D, EFCAB6, EHMT1, FBXW5, ERGIC1,
DNAJC25-GNG10, ANKAR, ITGA3, CCAR1, CNNM4, ALPK2, FBXO31, HDGFL3, KLHDC10, ERAP1, BIRC8, GPR18, ATP8B3, IFIT1, EDRF1, EXD1, GNA11, DGCR8, POLR1G, SLF1, MINDY3, DGKD, BTBD6, CKAP2L, IPO7,
ACACA, ECM2, LIMS3, IPO8, CCNB3, CDSN, CEP57, AOPEP, ELOVL2, CLTC, EPRS1, ALDOA, DCDC1, DEPDC7, KATNAL2, DHX36, B3GLCT, ELOVL7, LANCL2, ANKRD6, IL1RAPL1, FAM163A, DNAJB12, GLT8D1, COL13A1,
CTSS, KCTD17, BEAN1, AKR1C2, CCNI, HADHA, FHOD1, CDCA3, ERGIC2, FAM194C, HS3ST1, GUF1, ISY1, FBXL5, DDX3Y, APOBEC4, CDK15, ABCB5, DNAJC16, AKT1, KTN1, BTBD7, ERO1B, CSMD3, GXYLT1,
FXR1, AQP5, EMSY, GSG1, CCNY, CYB5B, CDC20, HARBI1, GRSF1, FAM111A, LVRN, DCAF11, ANKRD13A, ARSA, DEFB132, DNAJC30, CETN3, ATP8A2, KIF4A, CTNS, CHST9, BRCA1, LPAR1, CMTM1, MIA2,
AKR1B15, EPPIN, ARL13A, DTNA, CSNK1G2, IKZF5, BPIFB1, HP1BP3, ACSL1, CDKAL1, B3GALNT2, ANKRD23, CFAP410, GTF2H2C, ISG20L2, CAPN14, ANKRD26, HAUS7, GEM, INO80D, FAR2, ESPN, FAM9C, GRM1, KCND1,
CMTR2, DARS2, COPS4, CDR2, DDX55, LCP2, KDM5B, LYAR, IL25, IL13RA2, EML3, ADAM11, DUSP4, LTBP2, DNHD1, ERMP1, CXorf66, KIF21A, EIF4E, ACSBG1, GARIN4, COX7A2L, HSD17B11, HECTD1, CEP290,
KIFC3, CDH13, ACTRT2, JAKMIP3, DNAI1, GUK1, CWC22, CCT6B, ARMC3, AJUBA, KHDC3L, IKBKB, H3C7, CS, FOXD4, H3C8
